Organism: Mus musculus
Source: Enrichr library miRTarBase 2017
Set type: experimentally supported targets of a microRNA
Resource: http://mirtarbase.mbc.nctu.edu.tw/

Genes (77):
Cx3cr1, Mobp, Nwd1, ZNF878, Pax2, Tmppe, Marchf1, Kctd14, ZNF397, Pof1b, Gla, Lgr5, Myo1e, Abhd15, Samd4, Raph1, Ung, Btaf1, Tmem50a, Npy1r, Ky, Prickle2, Mob4, Lsm11, Cand2,
Clmn, Arid4b, Mrpl19, SLX1A, Rhag, Fcer2a, Smyd4, Rangap1, Nek7, Gad2, Tmed5, Csf3r, Zfyve27, Denr, Lrrc8e, Tmem178b, Elmod3, Slc17a8, Acmsd, Tmem170b, Jakmip2, Limd2, Ikbip, Med16, Lrrc14b,
Fktn, Fbxl3, Epg5, Trim39, Il5ra, Ttbk2, Ap5m1, Ptpn7, Dut, Acp2, Ftsj1, METTL2A, Camsap1, Wbp1l, Rint1, Slc35g1, Slc7a2, Brf1, Snx30, Crtc1, Erich1, Invs, Wdr59, Prex2, Mfap1a,
Itih5, Gprc5c

Gene set: mmu-miR-3470a
